# Congenital Hypomyelinating Neuropathy

Organism: Homo sapiens
Source: Harmonizome dataset DisGeNET Gene-Disease Associations
Set type: disease
Association: gene-disease associations curated from genetic association studies
Measurement: genetic association by data aggregation from genome-wide association and other genetic association studies

Genes (11):
NRG1, KIF1B, NAB2, MPZ, NAB1, SOX10, PMP22, CNTNAP1, RNMT, MAD2L1BP, EGR2

Link: https://www.disgenet.org/browser/0/1/0/C0393818
